ZNF726
Homo sapiens, miEAA, miRTarBase mature

microRNAs (46):
hsa-miR-6862-5p, hsa-miR-6086, hsa-miR-519e-3p, hsa-miR-650, hsa-miR-1827, hsa-miR-6799-5p, hsa-miR-3612, hsa-miR-4537, hsa-miR-6883-5p, hsa-miR-6785-5p, hsa-miR-383-3p, hsa-miR-541-3p, hsa-miR-654-5p, hsa-miR-33b-3p, hsa-miR-6516-5p, hsa-miR-377-5p, hsa-miR-6780a-5p, hsa-miR-490-3p, hsa-miR-6499-3p, hsa-miR-30b-3p, hsa-miR-7851-3p, hsa-miR-3689a-3p, hsa-miR-3942-3p, hsa-miR-1910-3p, hsa-miR-3945,
hsa-miR-149-3p, hsa-miR-2467-3p, hsa-miR-6847-5p, hsa-miR-455-3p, hsa-miR-6511a-5p, hsa-miR-4761-5p, hsa-miR-3689c, hsa-miR-371a-3p, hsa-miR-4252, hsa-miR-1273h-5p, hsa-miR-7977, hsa-miR-4253, hsa-miR-3689b-3p, hsa-miR-1227-3p, hsa-miR-6779-5p, hsa-miR-4728-5p, hsa-miR-7106-5p, hsa-miR-371b-3p, hsa-miR-3192-5p, hsa-miR-515-3p, hsa-miR-4257
